Organism: Homo sapiens
Source: Enrichr library Jensen DISEASES
Set type: genes associated with a disease
Resource: http://diseases.jensenlab.org/

Genes (40):
18S, APOE, AQP1, C3W5P5, CD4, CD40, CD40LG, CD86, CD8A, CPB1, CSF2, FARSA, FOXP3, GPR132, H2BC21, HSPA4, IFNG, IL10, IL13, IL17A, IL2, IL4, IL5, IL6, LMLN,
LONP1, MT-CYB, NOS2, PAQR7, PGD, RACK1, RN7SL1, SLC11A1, SRM, TGFB1, TLR2, TLR4, TLR9, TRIM33, ZKSCAN8

Set: Leishmaniasis
